# blood vessel endothelial cell proliferation involved in sprouting angiogenesis

Organism: Danio rerio
Source: Gene Ontology annotations
Aspect: biological process
Evidence codes: IBA biological aspect of ancestor; IDA direct assay; IEA electronic annotation; IMP mutant phenotype

The multiplication or reproduction of blood vessel endothelial cells, resulting in the expansion of a cell population contributing to sprouting angiogenesis.

Genes annotated directly (3):
- vegfaa (vascular endothelial growth factor Aa): acts upstream of or within, IDA PMID:16537812
- nrarpb (NOTCH regulated ankyrin repeat protein b): acts upstream of or within, IMP PMID:19154719 | involved in, IBA; IEA
- nrarpa (NOTCH regulated ankyrin repeat protein a): acts upstream of or within, IMP PMID:19154719 | involved in, IBA; IEA

Identifier: GO:0002043
Parent terms: is a endothelial cell proliferation; part of sprouting angiogenesis
